normal protein localization to chromatin at rRNA gene
Schizosaccharomyces pombe, PomBase single-locus phenotype annotations

A cell phenotype observed in the vegetative growth phase of the life cycle in which the localization of a protein to chromatin at ribosomal RNA (rRNA) genes is normal (i.e. indistinguishable from wild type).

Identifier: FYPO:0005084
Synonyms: normal protein localisation to chromatin at rRNA gene; normal protein localization to chromatin at rDNA; normal protein localization to chromatin at ribosomal DNA; normal protein localization to chromatin at rRNA gene during vegetative growth
Parent terms: is a normal protein localization to chromatin during vegetative growth

Genes whose perturbation gives this phenotype (1):
- clr4 (histone lysine H3-K9 methyltransferase (Suv39) Clr4): clr4delta (deletion, Chromatin immunoprecipitation experiment) PMID:21151114
